gga-miR-1655-5p
Gallus gallus, miRDB v6.0

Method: targets predicted by MirTarget, scored from 50 to 100; a score above 80 is most likely real

Predicted targets, score 80 to 90 (107):
- DCTN4 (dynactin subunit 4)
- ACSL6 (acyl-CoA synthetase long-chain family member 6)
- NDRG1 (N-myc downstream regulated 1)
- CUEDC2 (CUE domain containing 2)
- RALGAPB (Ral GTPase activating protein non-catalytic beta subunit)
- ANO10 (anoctamin 10)
- ATP2C1 (ATPase secretory pathway Ca2+ transporting 1)
- SURF1 (SURF1, cytochrome c oxidase assembly factor)
- DDI2 (DNA damage inducible 1 homolog 2)
- GPRC5B (G protein-coupled receptor class C group 5 member B)
- SLC16A1 (solute carrier family 16 member 1)
- SRP9 (signal recognition particle 9)
- PPP2R5D (protein phosphatase 2 regulatory subunit B'delta)
- FOS (Fos proto-oncogene, AP-1 transcription factor subunit)
- COPA (coatomer protein complex subunit alpha)
- ZFAND4 (zinc finger AN1-type containing 4)
- BRWD3 (bromodomain and WD repeat domain containing 3)
- ADGRD2 (adhesion G protein-coupled receptor D2)
- CUL4A (cullin 4A)
- SLC1A3 (solute carrier family 1 member 3)
- RGS7BP (regulator of G-protein signaling 7 binding protein)
- AMMECR1L (AMMECR1 like)
- TAOK1 (TAO kinase 1)
- KPNA5 (karyopherin subunit alpha 5)
- SYT9 (synaptotagmin IX)
- CALCOCO2 (calcium binding and coiled-coil domain 2)
- HLCS (holocarboxylase synthetase)
- CBLN2 (cerebellin 2 precursor)
- ZFYVE16 (zinc finger FYVE-type containing 16)
- XKR6 (XK related 6)
- ADAMTS5 (ADAM metallopeptidase with thrombospondin type 1 motif 5)
- MYLK (myosin light chain kinase)
- ANKS1A (ankyrin repeat and sterile alpha motif domain containing 1A)
- C3orf18 (C3orf18 homolog)
- CANX (calnexin)
- RAD51B (RAD51 paralog B)
- TXNRD1 (thioredoxin reductase 1)
- XPR1 (xenotropic and polytropic retrovirus receptor 1)
- TMEM80 (transmembrane protein 80)
- EDNRB2 (endothelin receptor B subtype 2)
- SYNE3 (spectrin repeat containing nuclear envelope family member)
- GLCCI1 (glucocorticoid induced 1)
- LYPD6 (LY6/PLAUR domain containing 6)
- ERN2 (endoplasmic reticulum to nucleus signaling 2)
- EGLN1 (egl-9 family hypoxia inducible factor 1)
- PCMTD2 (protein-L-isoaspartate (D-aspartate) O-methyltransferase domain containing 2)
- PPTC7 (PTC7 protein phosphatase homolog)
- IL5RA (interleukin 5 receptor subunit alpha)
- FAM129A (family with sequence similarity 129 member A)
- KDM3B (lysine demethylase 3B)
- GRIN1 (glutamate ionotropic receptor NMDA type subunit 1)
- OPN4 (opsin 4)
- HAVCR (hepatitis A virus cellular receptor homolog)
- C12orf75 (chromosome 12 open reading frame 75)
- NRG3 (neuregulin 3)
- SLC4A1AP (solute carrier family 4 member 1 adaptor protein)
- CYLY (cysteine lyase)
- C2orf50 (chromosome 2 open reading frame 50)
- SVOPL (SVOP like)
- YIPF6 (Yip1 domain family member 6)
- C4BPS (complement component 4 binding protein, secretory)
- METAP1 (methionyl aminopeptidase 1)
- FIGN (fidgetin, microtubule severing factor)
- SYS1 (SYS1, golgi trafficking protein)
- GTPBP2 (GTP binding protein 2)
- PTBP1 (polypyrimidine tract binding protein 1)
- GPC4 (glypican 4)
- WASF3 (WASP family member 3)
- KCNK9 (potassium two pore domain channel subfamily K member 9)
- EYA3 (EYA transcriptional coactivator and phosphatase 3)
- KIF1B (kinesin family member 1B)
- FAM124A (family with sequence similarity 124 member A)
- TAF9 (TATA-box binding protein associated factor 9)
- RAB43 (RAB43, member RAS oncogene family)
- LOC769317 (olfactory receptor 52R1-like)
- C1R (complement C1r)
- ABHD2 (abhydrolase domain containing 2)
- NPC1 (NPC intracellular cholesterol transporter 1)
- KLF3 (Kruppel-like factor 3 (basic))
- SLC25A6 (solute carrier family 25 member 6)
- ALDH1A2 (aldehyde dehydrogenase 1 family member A2)
- SLC6A4 (solute carrier family 6 member 4)
- PCNX4 (pecanex 4)
- SDF4 (stromal cell derived factor 4)
- CREB5 (cAMP responsive element binding protein 5)
- KCNH8 (potassium voltage-gated channel subfamily H member 8)
- RHPN1 (rhophilin Rho GTPase binding protein 1)
- CTDSPL (CTD small phosphatase like)
- WDR43 (WD repeat domain 43)
- STK10 (serine/threonine kinase 10)
- SHISA5 (shisa family member 5)
- PARM1 (prostate androgen-regulated mucin-like protein 1)
- PELI2 (pellino E3 ubiquitin protein ligase family member 2)
- LOC418667 (granulocyte-macrophage colony-stimulating factor receptor subunit alpha-like)
- NBEA (neurobeachin)
- TRIM41 (tripartite motif containing 41, MHCB region)
- LOC416197 (proteinase-activated receptor 2-like)
- SCARI82 (scavenger receptor class I member 82)
- LYPD1 (LY6/PLAUR domain containing 1)
- AMPH (amphiphysin)
- WDR81 (WD repeat domain 81)
- CHST12 (carbohydrate sulfotransferase 12)
- ADAMTS8 (ADAM metallopeptidase with thrombospondin type 1 motif 8)
- B3GNT9 (UDP-GlcNAc:betaGal beta-1,3-N-acetylglucosaminyltransferase 9)
- PREPL (prolyl endopeptidase-like)
- SCPEP1 (serine carboxypeptidase 1)
- ZDHHC15 (zinc finger DHHC-type containing 15)

Predicted targets, score 90 to 100 (33):
- AGMO (alkylglycerol monooxygenase)
- AIF1L (allograft inflammatory factor 1 like)
- ANKS1B (ankyrin repeat and sterile alpha motif domain containing 1B)
- ATP13A3 (ATPase 13A3)
- ATP6V1A (ATPase H+ transporting V1 subunit A)
- CACHD1 (cache domain containing 1)
- CBP2Q1A (corneous beta protein family 2 subfamily Q member 1A)
- CSNK1A1 (casein kinase 1 alpha 1)
- EYA4 (EYA transcriptional coactivator and phosphatase 4)
- FAM117B (family with sequence similarity 117 member B)
- FZD4 (frizzled class receptor 4)
- GREM2 (gremlin 2, DAN family BMP antagonist)
- HMGB1 (high mobility group box 1)
- ITGB3BP (integrin subunit beta 3 binding protein)
- LOC101747868 (ly6/PLAUR domain-containing protein 2-like)
- LSP1P1 (lymphocyte-specific protein 1 pseudogene 1)
- PAK2 (p21 (RAC1) activated kinase 2)
- PHF21A (PHD finger protein 21A)
- PLEKHD1 (pleckstrin homology and coiled-coil domain containing D1)
- PODN (podocan)
- RAB7A (RAB7A, member RAS oncogene family)
- RBM27 (RNA binding motif protein 27)
- SCN1A (sodium voltage-gated channel alpha subunit 1)
- SCN2A (sodium voltage-gated channel alpha subunit 2)
- SH3PXD2B (SH3 and PX domains 2B)
- SOX12 (SRY-box 12)
- TANC2 (tetratricopeptide repeat, ankyrin repeat and coiled-coil containing 2)
- TEAD3 (TEA domain transcription factor 3)
- TENM2 (teneurin transmembrane protein 2)
- TENT5A (terminal nucleotidyltransferase 5A)
- TMED10 (transmembrane p24 trafficking protein 10)
- TNIP1 (TNFAIP3 interacting protein 1)
- ULK1 (unc-51 like autophagy activating kinase 1)

Transcript models since retired from RefSeq, score 80 or more (87):
- XM_015293332
- XM_015284038
- XM_015284037
- XM_015297523
- XM_015284028
- XM_015284025
- XM_015279352
- XM_015284022
- XM_004935372
- XM_015278509
- XM_015289631
- XM_015283324
- XM_015285687
- XM_015284033
- XM_015289870
- XM_015291594
- XM_015278660
- XM_015299379
- XM_015297521
- XM_015283795
- XM_015284031
- XM_015284032
- XM_425221
- XM_015281400
- XM_015289635
- XM_015278148
- XM_004935738
- XM_004949225
- XM_015284016
- XM_015284705
- XM_004935737
- XM_015284035
- XM_015291208
- XM_015284041
- XM_015284023
- XM_421181
- XM_015284029
- XM_419735
- XM_004946817
- XM_015289633
- XM_004936123
- XM_004946810
- XM_419968
- XM_015294463
- XM_015287588
- XM_004935734
- XM_015289737
- XM_015299381
- XM_015298362
- XM_015284710
- XM_015284697
- XM_015294475
- XM_015284042
- XM_015284030
- XM_015294798
- XM_015293043
- XM_015297522
- XM_015285306
- XM_015283954
- XM_015297727
- XM_015296366
- XM_015284039
- XM_004939248
- XM_015289871
- XM_004946815
- XM_015298758
- XM_015294793
- XM_015284043
- XM_015294372
- XM_015283334
- XM_015294795
- XM_415281
- XM_004943327
- XM_015284586
- XM_015278760
- XM_015294351
- XM_015278144
- XM_015278149
- XM_015289634
- XM_015298374
- XM_015290375
- XM_015284040
- XM_015284034
- XM_015284024
- XM_015287913
- XM_015283320
- XM_015284027
